# cellular detoxification

Organism: Bos taurus
Source: Gene Ontology annotations
Aspect: biological process
Evidence codes: IBA biological aspect of ancestor; IEA electronic annotation; ISS sequence or structural similarity

Any process carried out at the cellular level that reduces or removes the toxicity of a toxic substance. These may include transport of the toxic substance away from sensitive areas and to compartments or complexes whose purpose is sequestration of the toxic substance.

Genes annotated directly (2):
- LANCL1 (LanC like glutathione S-transferase 1): involved in, IEA; IBA
- MT3 (metallothionein 3): involved in, ISS; IEA

Genes annotated directly: involved in, IEA (7):
ABCG2 AIFM2 AQP8 FABP1 RAB40B SLC22A2 SLC29A4

Further genes annotated to more specific terms (82):
- PTGS2 (prostaglandin-endoperoxide synthase 2)
- MGST2 (microsomal glutathione S-transferase 2)
- MGST1 (microsomal glutathione S-transferase 1)
- ESD (esterase D)
- ALDH1A1 (aldehyde dehydrogenase 1 family member A1)
- GSTO2 (glutathione S-transferase omega 2)
- GSTA1 (glutathione S-transferase alpha 1)
- GSTK1 (glutathione S-transferase kappa 1)
- SOD1 (superoxide dismutase 1)
- CP (ceruloplasmin)
- TXNRD1 (thioredoxin reductase 1)
- ADH4 (alcohol dehydrogenase 4 (class II), pi polypeptide)
- PTGS1 (prostaglandin-endoperoxide synthase 1)
- PGP (phosphoglycolate phosphatase)
- ALDH2 (aldehyde dehydrogenase 2 family member)
- LOC783879 (glutathione S-transferase mu 1)
- PNKD (PNKD metallo-beta-lactamase domain containing)
- APOE (apolipoprotein E)
- PRDX3 (peroxiredoxin 3)
- PRDX6 (peroxiredoxin 6)
- A0ABI0P1I9
- LPO (lactoperoxidase)
- MGST3 (microsomal glutathione S-transferase 3)
- ALOX5AP (arachidonate 5-lipoxygenase activating protein)
- TPO (thyroid peroxidase)
- HAGH (hydroxyacylglutathione hydrolase)
- NQO1 (NAD(P)H quinone dehydrogenase 1)
- SESN2 (sestrin 2)
- SELENOT (selenoprotein T)
- A0AAA9TM82
- PRDX1 (peroxiredoxin 1)
- PARK7 (Parkinsonism associated deglycase)
- GPX2 (glutathione peroxidase 2)
- MTARC1 (mitochondrial amidoxime reducing component 1)
- AKR1A1 (aldo-keto reductase family 1 member A1)
- GSR (glutathione-disulfide reductase)
- AMBP (alpha-1-microglobulin/bikunin precursor)
- MB (myoglobin)
- ADK (adenosine kinase)
- HAGHL (hydroxyacylglutathione hydrolase like)
- MPO (myeloperoxidase)
- ALDH3A1 (aldehyde dehydrogenase 3 family member A1)
- CAT (catalase)
- DUOX1 (dual oxidase 1)
- NXN (nucleoredoxin)
- ADH5 (alcohol dehydrogenase 5 (class III), chi polypeptide)
- LOC785216 (glutathione S-transferase omega-1)
- CLIC1 (chloride intracellular channel 1)
- TP53INP1 (tumor protein p53 inducible nuclear protein 1)
- CYGB (cytoglobin)
- LTC4S (leukotriene C4 synthase)
- CCS (copper chaperone for superoxide dismutase)
- PRXL2A (peroxiredoxin like 2A)
- TXNRD3 (thioredoxin reductase 3)
- GPX8 (glutathione peroxidase 8 (putative))
- SOD2 (superoxide dismutase 2)
- GPX3 (glutathione peroxidase 3)
- PRDX2 (peroxiredoxin 2)
- SRXN1 (sulfiredoxin 1)
- GPX7 (glutathione peroxidase 7)
- MAPDA (N6-Methyl-AMP deaminase)
- SLC11A1 (solute carrier family 11 member 1)
- SLC39A8 (solute carrier family 39 member 8)
- GPX5 (glutathione peroxidase 5)
- UBIAD1 (UbiA prenyltransferase domain containing 1)
- A0AAA9S7P6
- APOA4 (apolipoprotein A4)
- PRDX4 (peroxiredoxin 4)
- MTARC2 (mitochondrial amidoxime reducing component 2)
- RDH12 (retinol dehydrogenase 12)
- F1MNQ4
- GPX4 (glutathione peroxidase 4)
- PTGES (prostaglandin E synthase)
- PXDN (peroxidasin)
- TST (thiosulfate sulfurtransferase)
- SOD3 (superoxide dismutase 3)
- GATD1 (glutamine amidotransferase class 1 domain containing 1)
- GPX1 (glutathione peroxidase 1)
- TXNRD2 (thioredoxin reductase 2)
- DUOX2 (dual oxidase 2)
- ATP7B (ATPase copper transporting beta)
- PRDX5 (peroxiredoxin 5)

Identifier: GO:1990748
Parent terms: is a cellular process; is a detoxification; part of cellular response to toxic substance
Child terms with annotated genes: cellular detoxification of nitrogen compound (4); cellular oxidant detoxification (63); toxic metabolite repair (3); cellular detoxification of aldehyde (13); cellular detoxification of metal ion (3)
